G00406II
Homo sapiens, Harmonizome dataset GlyGen Glycosylated Proteins

Link: https://glygen.org/glycan/G00406II
Set type: glycan
Association: protein-ligand (chemical) associations curated from protein association studies
Measurement: association by literature curation

Genes (45):
AFP, APMAP, APOD, ARSA, ASAH1, CERS2, CERS6, CLIP1, CLU, COL12A1, CTSC, CTSD, FBN1, FBN2, FBN3, GGH, GLA, GNS, HSP90B1, HYOU1, IFI30, IGF2R, IGHG2, ITGB1, LAMA4,
LAMP1, LAMP2, LDLR, LTBP2, MMRN1, MRC2, NAGA, NCAN, PCYOX1, PPT1, PSAP, QSOX1, SERPINH1, SIRPA, SORL1, TG, TMEM106B, TMEM245, TNC, TPSAB1
